Phenotype: decreased protein level during mitotic S phase
Species: Schizosaccharomyces pombe
Database: PomBase single-locus phenotype annotations
Description: A cell phenotype observed in the vegetative growth phase of the life cycle in which the amount of protein measured in a cell during S phase of the mitotic cell cycle is lower than normal. Total protein or a specific protein may be affected.
Identifier: FYPO:0004193
Synonyms: decreased protein level during mitotic S phase during vegetative growth; decreased protein level during S phase of mitotic cell cycle; reduced protein level during mitotic S phase
Parent terms: is a decreased protein level during vegetative growth

Genes whose perturbation gives this phenotype (3):
- cdc20 (DNA polymerase epsilon catalytic subunit Cdc20): cdc20-M10 (unknown, Not assayed or wild type, Western blot assay) PMID:8521500
- rad3 (ATR checkpoint kinase Rad3): rad3delta (deletion, western blot used in manual assertion) PMID:16252005
- set2 (histone lysine H3-K36 methyltransferase Set2): set2delta (deletion, Western blot assay) PMID:28903048
